# anchored component of postsynaptic recycling endosome membrane

Organism: Homo sapiens
Source: SynGO

Annotated genes (2):
- ABHD17A (abhydrolase domain containing 17A, depalmitoylase): PMID 27307232 (cultneuron, confocal, overexpression)
- ABHD17B (abhydrolase domain containing 17B, depalmitoylase): PMID 27307232 (cultneuron, confocal, overexpression)

GO term: GO:0099033
